Curated Gene Ontology annotations of one organism
Evidence codes: EXP inferred from experiment; IDA direct assay; ISS sequence or structural similarity

response to antibiotic (biological process, GO:0046677)
- Q43899 (Aminoglycoside N(6')-acetyltransferase type 1): involved in, IDA PMID:7810994

4-hydroxyphenylacetate 3-monooxygenase activity (molecular function, GO:0052881)
- C2-hpah (p-hydroxyphenylacetate 3-hydroxylase, oxygenase component): enables, EXP PMID:16627482; enables, EXP PMID:15451173; enables, EXP PMID:11683878

N-acyl homoserine lactone synthase activity (molecular function, GO:0061579)
- abaI (Acyl-homoserine-lactone synthase): enables, EXP PMID:18281398

aminoglycoside 6'-N-acetyltransferase activity (molecular function, GO:0047663)
- Q43899: enables, IDA PMID:7810994

beta-lactamase activity (molecular function, GO:0008800)
- OXA-23 (Beta-lactamase OXA-23): enables, EXP PMID:35420470; enables, EXP PMID:23877677; enables, EXP PMID:24012371
- OXA-58 (Beta-lactamase OXA-58): enables, EXP PMID:15616297; enables, EXP PMID:26701320; enables, EXP PMID:26459904

ferric-chelate reductase (NADH) activity (molecular function, GO:0140618)
- bauF (Ferric acinetobactin reductase): enables, EXP PMID:34308084

ferric-chelate reductase (NADPH) activity (molecular function, GO:0052851)
- bauF: enables, EXP PMID:34308084

cytoplasm (cellular component, GO:0005737)
- gyrB (DNA gyrase subunit B): located in, ISS

extracellular region (cellular component, GO:0005576)
- hphA (Hemophilin): located in, EXP PMID:34725337

periplasmic space (cellular component, GO:0042597)
- OXA-23: located in, ISS

Organism: Acinetobacter baumannii
